Organism: Mus musculus
Source: miEAA, GO Annotations indirect mature

microRNAs (48):
- mmu-let-7b-5p
- mmu-let-7e-5p
- mmu-let-7i-5p
- mmu-miR-1187
- mmu-miR-1198-5p
- mmu-miR-124-3p
- mmu-miR-124-5p
- mmu-miR-130b-3p
- mmu-miR-145a-5p
- mmu-miR-15a-5p
- mmu-miR-17-5p
- mmu-miR-181a-5p
- mmu-miR-181b-5p
- mmu-miR-1894-5p
- mmu-miR-190a-5p
- mmu-miR-202-3p
- mmu-miR-202-5p
- mmu-miR-24-3p
- mmu-miR-297a-5p
- mmu-miR-297b-5p
- mmu-miR-297c-5p
- mmu-miR-29a-3p
- mmu-miR-29b-1-5p
- mmu-miR-29b-2-5p
- mmu-miR-29b-3p
- mmu-miR-30e-5p
- mmu-miR-324-3p
- mmu-miR-335-3p
- mmu-miR-340-5p
- mmu-miR-343
- mmu-miR-344d-3p
- mmu-miR-344e-3p
- mmu-miR-3473c
- mmu-miR-34b-5p
- mmu-miR-362-5p
- mmu-miR-410-3p
- mmu-miR-466a-5p
- mmu-miR-466d-5p
- mmu-miR-466e-5p
- mmu-miR-466i-5p
- mmu-miR-466k
- mmu-miR-466l-5p
- mmu-miR-466p-5p
- mmu-miR-497a-5p
- mmu-miR-511-3p
- mmu-miR-539-5p
- mmu-miR-706
- mmu-miR-712-5p

microRNA set: extracellular matrix assembly (GO:0085029)
